KRT2 (Homo sapiens): relations recorded in MSigDB transcription factor motif sets

KRT2 has its expression controlled by ALX1; CRX; GATA1; MEIS1; MYOD1; NFE2L1; TRAF4; ZEB1.